Organism: Xenopus laevis
Source: Gene Ontology annotations
Aspect: biological process
Evidence codes: IDA direct assay; IEA electronic annotation; ISS sequence or structural similarity

Genes annotated directly (1):
- grin1.L (glutamate ionotropic receptor NMDA type subunit 1 L homeolog): acts upstream of or within, IDA PMID:16214956; IDA PMID:19524674; IDA PMID:21677647; ISS; 1 more

Genes annotated directly: acts upstream of or within, IEA (33):
- atp2b1.S (ATPase, Ca++ transporting, plasma membrane 1 S homeolog)
- atp2b2.L (ATPase plasma membrane Ca2+ transporting 2 L homeolog)
- atp2b2.S (ATPase plasma membrane Ca2+ transporting 2 S homeolog)
- atp2b3.S (ATPase, Ca++ transporting, plasma membrane 3 S homeolog)
- atp2b4.S (ATPase plasma membrane Ca2+ transporting 4 S homeolog)
- cacna1b.S (calcium channel, voltage-dependent, N type, alpha 1B subunit S homeolog)
- cacna1c.S (calcium channel, voltage-dependent, L type, alpha 1C subunit S homeolog)
- cacna1i.L (calcium channel, voltage-dependent, T type, alpha 1I subunit L homeolog)
- cacna1s.S (calcium channel, voltage-dependent, L type, alpha 1S subunit S homeolog)
- cacnb1.L (calcium channel, voltage-dependent, beta 1 subunit L homeolog)
- cacnb1.S (calcium channel, voltage-dependent, beta 1 subunit S homeolog)
- cacnb2.L (calcium channel, voltage-dependent, beta 2 subunit L homeolog)
- cacnb2.S (calcium channel, voltage-dependent, beta 2 subunit S homeolog)
- cacnb3.L (calcium channel, voltage-dependent, beta 3 subunit L homeolog)
- cacnb3.S (calcium channel, voltage-dependent, beta 3 subunit S homeolog)
- cacnb4.L (calcium channel, voltage-dependent, beta 4 subunit L homeolog)
- cacnb4.S (calcium channel, voltage-dependent, beta 4 subunit S homeolog)
- cacng1.L (calcium channel, voltage-dependent, gamma subunit 1 L homeolog)
- cacng1.S (calcium channel, voltage-dependent, gamma subunit 1 S homeolog)
- cacng4.L (calcium channel, voltage-dependent, gamma subunit 4 L homeolog)
- cacng4.S (calcium channel, voltage-dependent, gamma subunit 4 S homeolog)
- grin1.S (glutamate ionotropic receptor NMDA type subunit 1 S homeolog)
- itpr1.L (inositol 1,4,5-trisphosphate receptor type 1 L homeolog)
- itpr1.S (inositol 1,4,5-trisphosphate receptor type 1 S homeolog)
- ryr1.L (ryanodine receptor 1 (skeletal) L homeolog)
- ryr3.L (ryanodine receptor 3 L homeolog)
- slc24a2.L (solute carrier family 24 member 2 L homeolog)
- trpc1.L (transient receptor potential cation channel, subfamily C, member 1 L homeolog)
- trpc1.S (transient receptor potential cation channel, subfamily C, member 1 S homeolog)
- trpc4.L (transient receptor potential cation channel, subfamily C, member 4 L homeolog)
- trpc5.L (transient receptor potential cation channel, subfamily C, member 5 L homeolog)
- trpc5.S (transient receptor potential cation channel, subfamily C, member 5 S homeolog)
- XB5813854.L (provisional ortholog of ankyrin repeat domain 52 L homeolog)

Further genes annotated to more specific terms (10):
- fkbp1a.L (FKBP prolyl isomerase 1A L homeolog)
- grin2a.L (glutamate receptor, ionotropic, N-methyl D-aspartate 2A L homeolog)
- letm1.L (leucine zipper-EF-hand containing transmembrane protein 1 L homeolog)
- letm1.S (leucine zipper-EF-hand containing transmembrane protein 1 S homeolog)
- micu1.S (mitochondrial calcium uptake 1 S homeolog)
- micu2.L (mitochondrial calcium uptake 2 L homeolog)
- micu2.S (mitochondrial calcium uptake 2 S homeolog)
- micu3.L (mitochondrial calcium uptake family member 3 L homeolog)
- smdt1.L (single-pass membrane protein with aspartate-rich tail 1 L homeolog)
- smdt1.S (single-pass membrane protein with aspartate-rich tail 1 S homeolog)

GO term: calcium ion transmembrane transport
A process in which a calcium ion is transported from one side of a membrane to the other by means of some agent such as a transporter or pore.
Identifier: GO:0070588
Synonyms: calcium ion membrane transport; transmembrane calcium transport
Parent terms: is a calcium ion transport; is a monoatomic cation transmembrane transport
Child terms with annotated genes: mitochondrial calcium ion transmembrane transport (8); calcium ion transmembrane import into cytosol (8)
